Gene set: Conversion disorder
Species: Homo sapiens
Database: Enrichr library Rare Diseases AutoRIF ARCHS4 Predictions
Set type: genes associated with a disease
Resource: https://amp.pharm.mssm.edu/geneshot/

Genes (200):
APOC1, SLC12A4, NR1H4, NOMO1, ADH6, HPR, ABCB4, F12, HAO1, SLC28A1, GLYCTK, SERPINA7, APOH, AOX1, SEPHS2, GLUD1, RRBP1, HSD17B6, ATRN, H6PD, BHMT2, MAOB, ACSM5, ITIH3, C4A,
MST1P2, SLCO2B1, MOGS, FGL1, RARRES2, PAH, ASGR1, P4HB, SLC26A1, NR5A1, SAA4, SLC22A7, F13B, BAAT, CYP8B1, RP5-966M1.6, SLC23A2, ITIH4, ANGPTL3, PON1, SERPINA4, ITIH1, AMBP, TMPRSS6, RBP5,
DPYS, C8A, CFB, HNF4A, SERPINC1, CFHR5, ARG1, AKR1C4, FTCD, CYP2D6, C3, C5, SERPINA11, NR1I2, RGN, PLGLB2, HPN, GAA, ASGR2, FGB, ENTPD5, SNTB1, HYAL1, AGXT, PCSK6,
CES1, G6PC1, HPX, AGFG2, CLUH, PROC, F9, A2M, VTN, HDLBP, TMEM63B, SEMA4G, PC, NUCB1, OSGIN1, F7, F5, RBP4, C6, APOA2, ALDH3A2, CFHR2, TAOK2, APCS, ITIH2,
C4B, AFM, CFI, SLC22A1, LRP5, CYP2C8, GYS2, LDHD, ACSM2B, SLCO1B1, CYP2C9, F11, HRG, APOM, C4B_2, CYP2E1, CYP4F2, NOP9, C2, POR, MLXIPL, LSS, MBL2, HGFAC, SERPINF2,
CFH, C8B, APOE, SERPINA5, SERPINA1, SCARB1, SLC2A2, SERPIND1, FGA, HPD, ADH1A, AADAC, APOA5, CERS2, TMT1A, ABCG8, C4BPA, OTC, SPTBN1, UGT2B10, ALB, ALDH4A1, A1CF, NFE2L1, MTND4P20,
CYP4A11, EHHADH, AHSG, TJP2, INHBC, ANG, ACOX2, ADIPOR2, UGT2B4, SULT2A1, C2orf72, KNG1, FGFR4, SHMT1, TDO2, UGT1A4, SMLR1, PLG, CPB2, TNS3, UGT2B7, F2, APOC3, TF, NOMO2,
SELENOP, PCYT2, HGD, RP4-608O15.3, ARHGEF10L, SLC38A3, ASL, C1S, PCK2, AGT, APOC2, EPHX1, MST1, HP, APOC4-APOC2, PRODH2, MAT1A, SEC16B, FGG, GJB1, ABCC2, ORM2, ORM1, SLC39A14, LAMP1
